Organism: Homo sapiens
Source: Harmonizome dataset NURSA Protein Complexes
Set type: protein complex
Association: protein-protein complex associations by identification of protein in complex recovered using IP-MS
Measurement: protein complex by immuno-precipitation followed by mass spectrometry

Genes (47):
- ACADL (acyl-CoA dehydrogenase long chain)
- AGPS (alkylglycerone phosphate synthase)
- AP1B1 (adaptor related protein complex 1 subunit beta 1)
- ASB2 (ankyrin repeat and SOCS box containing 2)
- BORCS6 (BLOC-1 related complex subunit 6)
- CENPE (centromere protein E)
- CPD (carboxypeptidase D)
- CTIF (cap binding complex dependent translation initiation factor)
- CUEDC2 (CUE domain containing 2)
- DLAT (dihydrolipoamide S-acetyltransferase)
- DSG1 (desmoglein 1)
- DSP (desmoplakin)
- EEF1A1 (eukaryotic translation elongation factor 1 alpha 1)
- EEF1D (eukaryotic translation elongation factor 1 delta)
- EEF1G (eukaryotic translation elongation factor 1 gamma)
- EYS (EGF-like photoreceptor maintenance factor)
- FLNA (filamin A)
- FUS (FUS DNA/RNA binding protein)
- GAPDH (glyceraldehyde-3-phosphate dehydrogenase)
- HECTD3 (HECT domain E3 ubiquitin protein ligase 3)
- HSPA1B (heat shock protein family A (Hsp70) member 1B)
- HSPA2 (heat shock protein family A (Hsp70) member 2)
- HSPA5 (heat shock protein family A (Hsp70) member 5)
- HSPA6 (heat shock protein family A (Hsp70) member 6)
- HSPA8 (heat shock protein family A (Hsp70) member 8)
- KIAA0408 (KIAA0408)
- LDHA (lactate dehydrogenase A)
- LMNA (lamin A/C)
- NUCLEOLIN (nucleolin multifunctional protein)
- PDHX (pyruvate dehydrogenase complex component X)
- PGBD1 (piggyBac transposable element derived 1)
- PLEC (plectin)
- POLR2E (RNA polymerase II, I and III subunit E)
- RBBP7 (RB binding protein 7, chromatin remodeling factor)
- RFC5 (replication factor C subunit 5)
- RPL10A (ribosomal protein L10a)
- RPL11 (ribosomal protein L11)
- RPS4Y1 (ribosomal protein S4 Y-linked 1)
- TOP2A (DNA topoisomerase II alpha)
- TTC9 (tetratricopeptide repeat domain 9)
- TUBA1C (tubulin alpha 1c)
- TUBA3E (tubulin alpha 3e)
- TUBB2A (tubulin beta 2A class IIa)
- TUBB4B (tubulin beta 4B class IVb)
- TUBB6 (tubulin beta 6 class V)
- UBA52 (ubiquitin A-52 residue ribosomal protein fusion product 1)
- VIM (vimentin)

Set: BL1353 (FUS)
